MP_RETINA_SPOTS
Mus musculus, MSigDB 2026.2.Mm, Mammalian Phenotype Ontology

the appearance of roundish lesions on the retina, frequently white, and may be due to inflammation, degeneration, vasculitis, exudates, edema or mineral deposits

Exact source: MP:0012671

Members (19):
- Slc4a5 (solute carrier family 4, sodium bicarbonate cotransporter, member 5)
- Cep290 (centrosomal protein 290)
- Ap1g1 (adaptor protein complex AP-1, gamma 1 subunit)
- Pde6a (phosphodiesterase 6A, cGMP-specific, rod, alpha)
- Tulp1 (TUB like protein 1)
- Rpgrip1 (retinitis pigmentosa GTPase regulator interacting protein 1)
- Cacna1f (calcium channel, voltage-dependent, alpha 1F subunit)
- Grk1 (G protein-coupled receptor kinase 1)
- Prph2 (peripherin 2)
- Mfrp (membrane frizzled-related protein)
- Gucy2e (guanylate cyclase 2e)
- Crx (cone-rod homeobox)
- Tmem98 (transmembrane protein 98)
- Rpe65 (retinal pigment epithelium 65)
- Nphp4 (nephronophthisis 4 (juvenile) homolog (human))
- Crb1 (crumbs family member 1, photoreceptor morphogenesis associated)
- Ctnna1 (catenin alpha 1)
- Lama1 (laminin, alpha 1)
- Trpm1 (transient receptor potential cation channel, subfamily M, member 1)
